Phenotype: resistance to chemicals: increased (enflurane)
Species: Saccharomyces cerevisiae S288C
Database: Saccharomyces Genome Database phenotype annotations
Parent terms: is a resistance to chemicals: increased

Genes whose perturbation gives this phenotype (1):
- BUL1 (ubiquitin-ubiquitin ligase BUL1): null, classical genetics PMID:10567550
